GO term: histone H3K4 dimethyltransferase activity
Species: Macaca mulatta
Database: Gene Ontology annotations
Description: Catalysis of the reaction: L-lysyl4-[histone H3] + 2 S-adenosyl-L-methionine = 2 H+ + N6,N6-dimethyl-L-lysyl4-[histone H3] + 2 S-adenosyl-L-homocysteine. This reaction is the successive addition of two methyl groups to the unmethylated lysine residue at position 4 of histone H3, producing histone H3K4me2.
Identifier: GO:0140946
Synonyms: histone H3K4 dimethylase activity; histone lysine N-dimethyltransferase activity (H3-K4 specific)
Parent terms: is a histone H3K4 methyltransferase activity
Aspect: molecular function
Evidence codes: IEA electronic annotation

Genes annotated directly (1):
- NSD3 (nuclear receptor binding SET domain protein 3): enables, IEA
